# familial hyperlipidemia

Organism: Mus musculus
Source: Alliance of Genome Resources disease annotations
Evidence codes: IEA electronic annotation

A lipid metabolism disease that is characterized by elevated levels of lipids in the blood.

Associated genes (124):
- Vcam1 (vascular cell adhesion molecule 1): marker via orthology, IEA based on Vcam1 (Rno)
- Smarcd1 (SWI/SNF related BAF chromatin remodeling complex subunit D1): marker via orthology, IEA based on Smarcd1 (Rno)
- Sod2 (superoxide dismutase 2, mitochondrial): implicated via orthology, IEA based on SOD2 (Hsa)
- Abcg8 (ATP binding cassette subfamily G member 8): implicated via orthology, IEA based on ABCG8 (Hsa)
- Creb3l3 (cAMP responsive element binding protein 3-like 3): implicated via orthology, IEA based on CREB3L3 (Hsa)
- Ndufb6 (NADH:ubiquinone oxidoreductase subunit B6): marker via orthology, IEA based on Ndufb6 (Rno)
- Apoa1 (apolipoprotein A-I): marker via orthology, IEA based on Apoa1 (Rno) | implicated via orthology, IEA based on APOA1 (Hsa)
- Casp3 (caspase 3): marker via orthology, IEA based on Casp3 (Rno)
- F3 (coagulation factor III, tissue factor): marker via orthology, IEA based on F3 (Hsa)
- Casp9 (caspase 9): marker via orthology, IEA based on Casp9 (Rno)
- Ccl2 (C-C motif chemokine ligand 2): implicated via orthology, IEA based on CCL2 (Hsa)
- Rps12 (ribosomal protein S12): marker via orthology, IEA based on Rps12 (Rno)
- Lcat (lecithin cholesterol acyltransferase): implicated via orthology, IEA based on Lcat (Rno)
- Nr4a1 (nuclear receptor subfamily 4, group A, member 1): implicated via orthology, IEA based on Nr4a1 (Rno)
- Cpb2 (carboxypeptidase B2): marker via orthology, IEA based on CPB2 (Hsa)
- Gnb3 (guanine nucleotide binding protein (G protein), beta 3): implicated via orthology, IEA based on GNB3 (Hsa)
- Lepr (leptin receptor): implicated via orthology, IEA based on Lepr (Rno)
- Tlr4 (toll-like receptor 4): marker via orthology, IEA based on TLR4 (Hsa)
- Apobec1 (apolipoprotein B mRNA editing enzyme, catalytic polypeptide 1): implicated via orthology, IEA based on Apobec1 (Rno)
- Ldlr (low density lipoprotein receptor): marker via orthology, IEA based on LDLR (Hsa), Ldlr (Rno) | implicated via orthology, IEA based on Ldlr (Rno)
- Pklr (pyruvate kinase liver and red blood cell): marker via orthology, IEA based on Pklr (Rno)
- Srebf1 (sterol regulatory element binding transcription factor 1): marker via orthology, IEA based on Srebf1 (Rno)
- Hnf4a (hepatic nuclear factor 4, alpha): implicated via orthology, IEA based on HNF4A (Hsa)
- Serpinc1 (serine (or cysteine) peptidase inhibitor, clade C (antithrombin), member 1): marker via orthology, IEA based on Serpinc1 (Rno)
- Txnip (thioredoxin interacting protein): implicated via orthology, IEA based on TXNIP (Hsa)
- Cftr (CF transmembrane conductance regulator): implicated via orthology, IEA based on CFTR (Hsa)
- Rbp4 (retinol binding protein 4, plasma): marker via orthology, IEA based on RBP4 (Hsa)
- Srebf2 (sterol regulatory element binding factor 2): marker via orthology, IEA based on SREBF2 (Hsa), Srebf2 (Rno) | implicated via orthology, IEA based on SREBF2 (Hsa)
- Adipoq (adiponectin, C1Q and collagen domain containing): implicated via orthology, IEA based on ADIPOQ (Hsa) | marker via orthology, IEA based on Adipoq (Rno)
- Tlr2 (toll-like receptor 2): marker via orthology, IEA based on TLR2 (Hsa)
- Lpl (lipoprotein lipase): implicated via orthology, IEA based on LPL (Hsa), Lpl (Rno); IEA based on LPL (Hsa)
- Il6st (interleukin 6 signal transducer): implicated via orthology, IEA based on Il6st (Rno)
- Mlxipl (MLX interacting protein-like): implicated via orthology, IEA based on MLXIPL (Hsa) | marker via orthology, IEA based on Mlxipl (Rno)
- Apoa2 (apolipoprotein A-II): implicated via orthology, IEA based on APOA2 (Hsa)
- Crp (C-reactive protein, pentraxin-related): marker via orthology, IEA based on Crp (Rno)
- Acp1 (acid phosphatase 1, soluble): implicated via orthology, IEA based on ACP1 (Hsa)
- Lipi (lipase I): implicated via orthology, IEA based on LIPI (Hsa)
- Dgat2 (diacylglycerol O-acyltransferase 2): marker via orthology, IEA based on Dgat2 (Rno)
- Acot1 (acyl-CoA thioesterase 1): implicated via orthology, IEA based on Acot1 (Rno)
- Mlycd (malonyl-CoA decarboxylase): marker via orthology, IEA based on Mlycd (Rno)
- Alb (albumin): implicated via orthology, IEA based on Alb (Rno)
- Mif (macrophage migration inhibitory factor (glycosylation-inhibiting factor)): marker via orthology, IEA based on Mif (Rno)
- Lipe (lipase E, hormone sensitive type): implicated via orthology, IEA based on Lipe (Rno)
- Tfpi (tissue factor pathway inhibitor): marker via orthology, IEA based on TFPI (Hsa)
- Scap (SREBF chaperone): marker via orthology, IEA based on Scap (Rno)
- Rgn (regucalcin): implicated via orthology, IEA based on Rgn (Rno)
- Cyp7a1 (cytochrome P450, family 7, subfamily a, polypeptide 1): marker via orthology, IEA based on Cyp7a1 (Rno)
- Acacb (acetyl-Coenzyme A carboxylase beta): marker via orthology, IEA based on Acacb (Rno)
- Nos3 (nitric oxide synthase 3, endothelial cell): marker via orthology, IEA based on Nos3 (Rno)
- Abca1 (ATP-binding cassette, sub-family A member 1): marker via orthology, IEA based on Abca1 (Rno)
- Ada (adenosine deaminase): marker via orthology, IEA based on Ada (Rno)
- Acaca (acetyl-Coenzyme A carboxylase alpha): marker via orthology, IEA based on Acaca (Rno)
- G6pd2 (glucose-6-phosphate dehydrogenase 2): marker via orthology, IEA based on G6pd (Rno)
- Hsd11b1 (hydroxysteroid 11-beta dehydrogenase 1): marker via orthology, IEA based on Hsd11b1 (Rno)
- Pde5a (phosphodiesterase 5A, cGMP-specific): implicated via orthology, IEA based on Pde5a (Rno)
- Lamc1 (laminin, gamma 1): implicated via orthology, IEA based on LAMC1 (Hsa)
- Hmbs (hydroxymethylbilane synthase): marker via orthology, IEA based on HMBS (Hsa)
- Gsr (glutathione reductase): implicated via orthology, IEA based on Gsr (Rno)
- Gckr (glucokinase regulatory protein): implicated via orthology, IEA based on GCKR (Hsa)
- Slc27a1 (solute carrier family 27 (fatty acid transporter), member 1): marker via orthology, IEA based on Slc27a1 (Rno)
- Apoc3 (apolipoprotein C-III): implicated via orthology, IEA based on APOC3 (Hsa)
- Alpl (alkaline phosphatase, liver/bone/kidney): marker via orthology, IEA based on Alpl (Rno)
- G6pdx (glucose-6-phosphate dehydrogenase X-linked): marker via orthology, IEA based on G6pd (Rno)
- Trpm1 (transient receptor potential cation channel, subfamily M, member 1): implicated via orthology, IEA based on TRPM1 (Hsa)
- Lta (lymphotoxin A): implicated via orthology, IEA based on LTA (Hsa)
- Mtor (mechanistic target of rapamycin kinase): implicated via orthology, IEA based on Mtor (Rno)
- Mmp9 (matrix metallopeptidase 9): marker via orthology, IEA based on MMP9 (Hsa)
- Gfpt1 (glutamine fructose-6-phosphate transaminase 1): marker via orthology, IEA based on Gfpt1 (Rno) | implicated via orthology, IEA based on GFPT1 (Hsa)
- Ahsg (alpha-2-HS-glycoprotein): marker via orthology, IEA based on AHSG (Hsa)
- Ccl12 (C-C motif chemokine ligand 12): implicated via orthology, IEA based on CCL2 (Hsa)
- Lipc (lipase C, hepatic type): marker via orthology, IEA based on LIPC (Hsa) | implicated via orthology, IEA based on LIPC (Hsa), Lipc (Rno)
- Kl (klotho): implicated via orthology, IEA based on Kl (Rno)
- Apoe (apolipoprotein E): implicated via orthology, IEA based on Apoe (Rno); IEA based on APOE (Hsa)
- Apob (apolipoprotein B): implicated via orthology, IEA based on APOB (Hsa) | marker via orthology, IEA based on Apob (Rno)
- Scd1 (stearoyl-Coenzyme A desaturase 1): marker via orthology, IEA based on Scd (Rno)
- Cd36 (CD36 molecule): implicated via orthology, IEA based on CD36 (Hsa)
- Abcb1a (ATP-binding cassette, sub-family B member 1A): implicated via orthology, IEA based on ABCB1 (Hsa)
- Trib1 (tribbles pseudokinase 1): implicated via orthology, IEA based on TRIB1 (Hsa)
- Xbp1 (X-box binding protein 1): marker via orthology, IEA based on Xbp1 (Rno)
- Apoa5 (apolipoprotein A-V): marker via orthology, IEA based on Apoa5 (Rno) | implicated via orthology, IEA based on APOA5 (Hsa)
- Itgam (integrin alpha M): marker via orthology, IEA based on ITGAM (Hsa)
- Ppargc1b (peroxisome proliferative activated receptor, gamma, coactivator 1 beta): marker via orthology, IEA based on Ppargc1b (Rno)
- Hp (haptoglobin): marker via orthology, IEA based on HP (Hsa)
- Sod3 (superoxide dismutase 3, extracellular): implicated via orthology, IEA based on SOD3 (Hsa)
- Hspd1 (heat shock protein 1 (chaperonin)): implicated via orthology, IEA based on HSPD1 (Hsa)
- Hmgcr (3-hydroxy-3-methylglutaryl-Coenzyme A reductase): marker via orthology, IEA based on Hmgcr (Rno) | implicated via orthology, IEA based on HMGCR (Hsa), Hmgcr (Rno)
- Apoa4 (apolipoprotein A-IV): implicated via orthology, IEA based on APOA4 (Hsa)
- Gpx3 (glutathione peroxidase 3): implicated via orthology, IEA based on GPX3 (Hsa)
- Ahr (aryl-hydrocarbon receptor): marker via orthology, IEA based on Ahr (Rno)
- Mttp (microsomal triglyceride transfer protein): marker via orthology, IEA based on Mttp (Rno)
- Itih4 (inter alpha-trypsin inhibitor, heavy chain 4): implicated via orthology, IEA based on ITIH4 (Hsa)
- Fasn (fatty acid synthase): marker via orthology, IEA based on Fasn (Rno)
- Irf9 (interferon regulatory factor 9): marker via orthology, IEA based on Irf9 (Rno)
- Vldlr (very low density lipoprotein receptor): marker via orthology, IEA based on Vldlr (Rno)
- Fgf2 (fibroblast growth factor 2): marker via orthology, IEA based on FGF2 (Hsa)
- Vegfa (vascular endothelial growth factor A): marker via orthology, IEA based on VEGFA (Hsa)
- Lep (leptin): implicated via orthology, IEA based on Lep (Rno)
- Pon1 (paraoxonase 1): marker via orthology, IEA based on Pon1 (Rno) | implicated via orthology, IEA based on PON1 (Hsa), Pon1 (Rno)
- Pappa (pregnancy-associated plasma protein A): marker via orthology, IEA based on PAPPA (Hsa)
- Abcb1b (ATP-binding cassette, sub-family B member 1B): implicated via orthology, IEA based on ABCB1 (Hsa)
- Sdc1 (syndecan 1): implicated via orthology, IEA based on Sdc1 (Rno)
- Ntm (neurotrimin): implicated via orthology, IEA based on NTM (Hsa)
- Npy (neuropeptide Y): implicated via orthology, IEA based on NPY (Hsa)
- Apoc1 (apolipoprotein C-I): marker via orthology, IEA based on APOC1 (Hsa)
- Cd40lg (CD40 ligand): marker via orthology, IEA based on CD40LG (Hsa), Cd40lg (Rno)
- Cd40 (CD40 antigen): marker via orthology, IEA based on Cd40 (Rno)
- Fabp2 (fatty acid binding protein 2, intestinal): implicated via orthology, IEA based on FABP2 (Hsa)
- Cyp51 (cytochrome P450, family 51): marker via orthology, IEA based on Cyp51 (Rno)
- Serpinf2 (serine (or cysteine) peptidase inhibitor, clade F, member 2): marker via orthology, IEA based on SERPINF2 (Hsa), Serpinf2 (Rno)
- Apoc2 (apolipoprotein C2): marker via orthology, IEA based on APOC2 (Hsa) | implicated via orthology, IEA based on APOC2 (Hsa)
- Gpam (glycerol-3-phosphate acyltransferase, mitochondrial): marker via orthology, IEA based on Gpam (Rno)
- Apoh (apolipoprotein H): marker via orthology, IEA based on APOH (Hsa)
- Apoc2l (apolipoprotein C2 like): marker via orthology, IEA based on APOC2 (Hsa) | implicated via orthology, IEA based on APOC2 (Hsa)
- Ppbp (pro-platelet basic protein): marker via orthology, IEA based on PPBP (Hsa)
- Cyp1a1 (cytochrome P450, family 1, subfamily a, polypeptide 1): marker via orthology, IEA based on Cyp1a1 (Rno)
- Hnf1a (HNF1 homeobox A): implicated via orthology, IEA based on HNF1A (Hsa)
- Il1b (interleukin 1 beta): marker via orthology, IEA based on IL1B (Hsa)
- F7 (coagulation factor VII): marker via orthology, IEA based on F7 (Hsa), F7 (Rno)
- Csf1 (colony stimulating factor 1 (macrophage)): marker via orthology, IEA based on Csf1 (Rno)
- Ppargc1a (peroxisome proliferative activated receptor, gamma, coactivator 1 alpha): marker via orthology, IEA based on Ppargc1a (Rno)
- Ldlrap1 (low density lipoprotein receptor adaptor protein 1): implicated via orthology, IEA based on LDLRAP1 (Hsa)
- Tgfb1 (transforming growth factor, beta 1): implicated via orthology, IEA based on Tgfb1 (Rno)
- Bche (butyrylcholinesterase): marker via orthology, IEA based on BCHE (Hsa)
- Cyp2e1 (cytochrome P450, family 2, subfamily e, polypeptide 1): marker via orthology, IEA based on Cyp2e1 (Rno)

Further genes annotated to more specific terms (19):
- Gk (glycerol kinase)
- Ghr (growth hormone receptor)
- Ppp1r17 (protein phosphatase 1, regulatory subunit 17)
- Gpihbp1 (GPI-anchored HDL-binding protein 1)
- Abcg5 (ATP binding cassette subfamily G member 5)
- Phka1 (phosphorylase kinase alpha 1)
- Add1 (adducin 1)
- Serpine1 (serine (or cysteine) peptidase inhibitor, clade E, member 1)
- Ephx2 (epoxide hydrolase 2, cytoplasmic)
- Phkb (phosphorylase kinase beta)
- Phka2 (phosphorylase kinase alpha 2)
- Pcsk9 (proprotein convertase subtilisin/kexin type 9)
- Phkg2 (phosphorylase kinase, gamma 2 (testis))
- Lmf1 (lipase maturation factor 1)
- Usf1 (upstream transcription factor 1)
- Thbd (thrombomodulin)
- Adrb2 (adrenergic receptor, beta 2)
- Pon2 (paraoxonase 2)
- Vwf (Von Willebrand factor)

Identifier: DOID:1168
Synonyms: familial hyperlipoproteinemia; hyperlipemia; hyperlipemias; hyperlipidaemia; hyperlipidemia; lipemia
Parent terms: is a lipid metabolism disorder; is a Dyslipidemias
Child terms with annotated genes: glycogen storage disease IX (4); familial chylomicronemia syndrome (5); hyperlipoproteinemia type V (1); familial combined hyperlipidemia (15); Hypercholesterolemia (19); Hypertriglyceridemia (1); Hyperlipoproteinemias (21)
